GO term: positive regulation of protein K63-linked ubiquitination
Species: Gallus gallus
Database: Gene Ontology annotations
Description: Any process that activates or increases the frequency, rate or extent of protein K63-linked ubiquitination.
Identifier: GO:1902523
Synonyms: positive regulation of protein K63-linked polyubiquitination; up regulation of protein K63-linked polyubiquitination; up regulation of protein K63-linked ubiquitination; up-regulation of protein K63-linked polyubiquitination; up-regulation of protein K63-linked ubiquitination; upregulation of protein K63-linked polyubiquitination
Parent terms: is a regulation of protein K63-linked ubiquitination; is a positive regulation of protein polyubiquitination
Regulates: positively regulates protein K63-linked ubiquitination
Aspect: biological process
Evidence codes: IEA electronic annotation

Genes annotated directly (3):
- CUL3 (cullin 3): involved in, IEA
- KCTD10 (potassium channel tetramerization domain containing 10): involved in, IEA
- PTPN22 (protein tyrosine phosphatase non-receptor type 22): involved in, IEA
